GO term: amine catabolic process
Species: Schizosaccharomyces pombe
Database: Gene Ontology annotations
Description: The chemical reactions and pathways resulting in the breakdown of any organic compound that is weakly basic in character and contains an amino or a substituted amino group. Amines are called primary, secondary, or tertiary according to whether one, two, or three carbon atoms are attached to the nitrogen atom.
Identifier: GO:0009310
Synonyms: amine breakdown; amine catabolism; amine degradation
Parent terms: is a catabolic process; is a amine metabolic process
Child terms with annotated genes: biogenic amine catabolic process (2)
Aspect: biological process
Evidence codes: IDA direct assay; IEA electronic annotation

Genes annotated directly (2):
- SPOM_SPAC922.03 (1-aminocyclopropane-1-carboxylate deaminase): involved in, IEA
- cao1 (Cu(2+) amine oxidase Cao1): involved in, IDA PMID:16946276

Further genes annotated to more specific terms (2):
- SPOM_SPAC1002.07C (N-acetyltransferase Ats1)
- atd2 (aldehyde dehydrogenase)
